20035825-Table3
Homo sapiens, Harmonizome dataset GeneSigDB Published Gene Signatures

Study: PMID:20035825
Link: http://genesigdb.org/genesigdb/signaturedetail.jsp?signatureId=20035825-Table3
Set type: PubMedID
Association: gene-PubMedID associations by PubMedID of publication reporting gene signature
Measurement: association by data aggregation

Genes (34):
AQP10, ARHGAP35, CILP2, CNGB1, CYP1A1, CYP2E1, CYP7A1, DIPK2B, DKKL1, DMRTC1, FOLH1, FOLR2, GINS4, GIPR, GYPC, HEMK1, HIF3A, IGSF11, MUCL3, ORAI2, PLA2G3, PNMA6B, PPP1R14C, PSORS1C2, RASAL3,
SEMA6A, SERINC2, SMOC1, SPRR2D, TAS2R50, TCL1A, TMPRSS2, TTC21B, UBXN7
